Organism: Mus musculus
Source: CellMarker 2.0
Tissue: Sciatic nerve
Condition: normal

Marker genes (3):
- Cd3e (CD3 antigen, epsilon polypeptide): experiment (PMID 35058362)
- Cd3g (CD3 antigen, gamma polypeptide): experiment (PMID 35058362)
- Cd8a (CD8 subunit alpha): experiment (PMID 35058362)

Cell type: CD8+ T cell, Sciatic nerve
Cell Ontology: CL:0000625
Papers: Pathogenic TNF-α drives peripheral nerve inflammation in an Aire-deficient model of autoimmunity. Proceedings of the National Academy of Sciences of the United States of America 2022 (PMID 35058362)
